N-0434
Homo sapiens, Probes & Drugs

Targets (8):
- DRD1 (dopamine receptor D1): biochemical pActivity 6.09
- DRD2 (dopamine receptor D2): biochemical pActivity 7.88; cellular pActivity 8.37
- DRD3 (dopamine receptor D3): biochemical pActivity 9.59; cellular pActivity 8.47
- DRD4 (dopamine receptor D4): cellular pActivity 7.27
- FTL (ferritin light chain): biochemical pActivity 4.4
- LMNA (lamin A/C): biochemical pActivity 8.46
- NFO: biochemical pActivity 5.05
- PMP22 (peripheral myelin protein 22): biochemical pActivity 4.07
